prespliceosome
Homo sapiens, Harmonizome dataset COMPARTMENTS Text-mining Protein Localization Evidence Scores

A spliceosomal complex that is formed by association of the 5' splice site and the branch point sequence with specific snRNPs. The prespliceosome includes many proteins in addition to those found in the bound snRNPs. Commitment to a given pair of 5' and 3' splice sites occurs at the time of prespliceosome formation. Prespliceosome complexes are not active for splicing, but are instead an early step in the assembly of a spliceosomal complex. (Gene Ontology, GO_0071010)

Set type: cellular component
Association: protein-cellular component associations from automated text-mining of biomedical literature
Measurement: association by text-mining

Genes (75):
DDX46, SF3A1, U2AF2, SF3A2, SF1, SMNDC1, RBFOX1, SF3B1, RBM5, SRPK1, SF3B2, SKAP2, EFTUD2, HNRNPC, WBP4, SRSF1, PTBP1, DDX42, HNRNPDL, SF3B3, DDX19B, DDX47, CRNKL1, DNAJC7, SKIC2,
HNRNPK, ASCC3, RPL30, TCERG1, SRSF2, PRPF3, ARHGAP4, RNPC3, PRPF8, HNRNPM, KHSRP, CSTF2, YBX1, LSM4, SRSF3, HNRNPL, SNRPD1, DDB2, CDC5L, PITX1, PNN, MYH10, ALYREF, PRPF19, SF3B4,
TPM2, PPP6C, PPP3CC, RBSN, PPP5C, PPP2CB, KHDRBS1, RGPD3, PPP3CB, PPEF1, PPP3CA, PPP1CB, TAF8, PPP1CC, DDB1, PPP4C, PPP2CA, PPP1CA, RANBP2, WRN, RBM23, SNRNP70, CASP2, HNRNPA1, GHR
